# polymeric immunoglobulin receptor activity (GO:0001792)

Organism: Mus musculus
Source: miEAA, GO Annotations indirect mature

microRNAs (8):
mmu-miR-1903, mmu-miR-1953, mmu-miR-1958, mmu-miR-207, mmu-miR-3102-3p, mmu-miR-471-3p, mmu-miR-542-3p, mmu-miR-712-5p
